GO term: Golgi localization
Species: Saccharomyces cerevisiae S288C
Database: Gene Ontology annotations
Description: Any process in which the Golgi is transported to, and/or maintained in, a specific location within the cell.
Identifier: GO:0051645
Synonyms: establishment and maintenance of Golgi localization; Golgi apparatus localization; Golgi body localization; Golgi localisation
Parent terms: is a organelle localization
Child terms with annotated genes: Golgi distribution to daughter cells (2)
Aspect: biological process
Evidence codes: IBA biological aspect of ancestor

Genes annotated directly (1):
- RET2 (coatomer subunit delta): involved in, IBA

Further genes annotated to more specific terms (1):
- YPT11 (Rab family GTPase YPT11)
